GO term: negative regulation of adenylate cyclase-activating glucose-activated G protein-coupled receptor signaling pathway
Species: Aspergillus nidulans FGSC A4
Database: Gene Ontology annotations
Description: Any process that stops, prevents, or reduces the frequency, rate or extent of the adenylate cyclase-activating glucose-activated G protein-coupled receptor signaling pathway.
Identifier: GO:0110034
Synonyms: negative regulation of adenylate cyclase-activating glucose-activated G-protein coupled receptor signaling pathway
Parent terms: is a negative regulation of adenylate cyclase-activating G protein-coupled receptor signaling pathway; is a regulation of adenylate cyclase-activating glucose-activated G protein-coupled receptor signaling pathway; is a negative regulation of glucose mediated signaling pathway
Regulates: negatively regulates adenylate cyclase-activating glucose-activated G protein-coupled receptor signaling pathway
Aspect: biological process
Evidence codes: IBA biological aspect of ancestor

Genes annotated directly (1):
- pdeA (3',5'-cyclic-nucleotide phosphodiesterase PDE1): involved in, IBA
